Double-negative B cell, Blood
Homo sapiens, CellMarker 2.0

Cell Ontology: CL:0000236
Papers: B-Cell Immunophenotyping to Predict Vaccination Outcome in the Immunocompromised - A Systematic Review. Frontiers in immunology 2021 (PMID 34557188)
Tissue: Blood
Condition: normal

Marker genes (1):
- MS4A1 (membrane spanning 4-domains A1): reported as CD20; experiment (PMID 34557188)
